Disease: spinal muscular atrophy with lower extremity predominant 2A
Species: Danio rerio
Database: Alliance of Genome Resources disease annotations
Description: A spinal muscular atrophy with lower extremity predominance that is characterized by early childhood onset of muscle weakness and atrophy predominantly affecting the proximal and distal muscles of the lower extremity, although some patients may show upper extremity involvement and that has material basis in heterozygous mutation in the BICD2 gene on chromosome 9q22.
Identifier: DOID:0070349
Synonyms: GOWER'S MUSCULAR DYSTROPHY; SMALED2A; spinal muscular atrophy, lower extremity-predominant, 2A, AD; spinal muscular atrophy, lower extremity-predominant, 2A, autosomal dominant; spinal muscular atrophy, lower extremity-predominant, 2A, childhood onset, autosomal dominant; spinal muscular atrophy with lower extremity predominance 2A
Parent terms: is a spinal muscular atrophy with lower extremity predominant
Evidence codes: IEA electronic annotation

Associated genes (4):
- bicd1a (BICD cargo adaptor 1a): implicated via orthology, IEA based on BicD (Dme)
- bicd2a (BICD cargo adaptor 2a): implicated via orthology, IEA based on BICD2 (Hsa), BicD (Dme)
- bicd2b (BICD cargo adaptor 2b): implicated via orthology, IEA based on BICD2 (Hsa)
- zgc:162200 (zgc:162200): implicated via orthology, IEA based on BicD (Dme)
